Organism: Homo sapiens
Source: ChEA3 tissue library, urinary
Content: genes co-expressed with the factor in samples of this tissue

Co-expressed genes (300):
HNRNPM, ZNF48, ZNF511, REM2, TEDC2, PGP, HNRNPAB, PRDX4, BOD1, POP7, CBX2, SNRPB, SNRPC, RP9, YTHDF2, PAGR1, DRG1, ART5, NGDN, NSMCE4A, ALKBH2, CENPV, THAP11, TIMM29, EMC6,
TIMM44, KIF22, PINX1, MAD2L2, SPSB4, TXNL4A, MCM7, CDC34, PDXP, NHP2, SF3B2, NUDC, NSDHL, MRPL21, PPM1G, DCUN1D5, PUF60, RBM10, H2AZ1, METAP2, MRPS26, ATAD3A, LTV1, LSM4, LAS1L,
TUBB2B, KCTD17, RIOK1, TARBP2, UPF3B, PHF21B, SOX8, GNAZ, RANBP1, PAFAH1B3, ATOH1, NOSIP, SNRNP25, RHBDD3, SNRPD3, SAC3D1, ATF4, SNRPA, EMILIN3, EMC8, ANKRD13B, RPL18, EIF4A3, KATNA1, EIF3I,
UQCC4, FBL, SIX1, TAF5, FXR2, SNW1, RAE1, MRPS34, ABT1, GTF2F1, BCL2L12, FEN1, PSMB5, PRELID1, DCTPP1, STIP1, CHST8, PIAS4, ALYREF, HDHD5, DNTTIP1, RFC2, GRK6, ZMYND19, CTB-50L17.10,
DDX39A, EIF3B, MRTO4, MARCKSL1, P3H4, NPM3, VPS25, MRM3, RNASEH2A, AHSA1, TMEM121, SRRT, CCDC34, KHDRBS1, UBE2S, PSMA4, NABP2, GARIN5A, COPS3, SURF2, GTF3C5, KATNB1, REEP2, DNAJC8, CCDC112,
C1orf35, RPL5, STOML2, MCM2, SMARCB1, SHD, PRPSAP2, SARNP, GTPBP4, EIF3G, LSM7, CCT4, TBCB, MAMSTR, CSTF2, MKS1, NTMT1, MAFA, MACROH2A2, MED19, SSRP1, CITED1, SENP3, DDX50, ELP5,
TNNI3, IGDCC3, PSMC3, ZNF689, NTHL1, RNF113A, ALKBH5, CIB2, YDJC, BYSL, DHX16, MCRS1, PKMYT1, PRMT1, THOP1, CTCF, MRPL14, CDC25A, UBE2J2, PHF5A, PDCD5, CFAP20, RPS2, TRIM28, NME1,
RPL18A, CUEDC2, CCDC22, DDX56, UBXN1, NXT1, THAP7, SF3A3, DVL2, CDK11B, PAF1, TGIF2, PPP4C, METTL26, ILF2, PDCD2L, RPF1, PSMC1, CHAF1A, PSMB6, BEX2, C19orf81, CCT7, DDX28, POLD1,
TRAP1, DHX30, MCM5, SSB, RPL27, TSEN34, PUSL1, RPL26L1, UBL7, UQCC2, RPS17, CHCHD6, USP39, ABCF1, EFNA3, SELENOH, SIVA1, PPP5C, SNRNP40, ZNF830, SYT3, IDH3B, GAP43, TAF11, ADISSP,
SPINDOC, NAT14, LAGE3, EZH2, RPL24, MEA1, RPUSD1, TCP1, SRSF9, YBX1, NOC4L, UBE2M, SRSF7, C1QBP, CHN1, GMNN, CDC45, FAM241B, POLR2F, PUS3, FKBPL, SNRPD2, VPS72, NDUFAB1, TMEM11,
NELFE, LYPD1, EXOSC4, RCOR2, FKBP3, TMEFF1, ZNF768, DYNC1LI1, GINS2, SCO2, CBX1, PRMT5, SEPTIN6, AXIN1, MCRIP2P1, RCE1, BOP1, LYAR, SAAL1, TIGD3, TSEN54, TRMT10C, WDR54, PDRG1, PREB,
PPP2R3C, ESS2, SEPTIN3, CD2BP2, AKIRIN2, PSMB1, MRPL28, PPIH, VRK1, CFAP119, TMEM31, NAA10, APBA2, PSMD3, DNAAF2, UBE2O, RACK1, RPS10, NT5C3B, ADAM11, CCDC137, MRPL11, NRTN, CPSF4, MRM2

Transcription factor: HES6 (hes family bHLH transcription factor 6)
